EN2 (engrailed homeobox 2)
Homo sapiens, ChEA3 tissue library, prostate

Content: genes co-expressed with the factor in samples of this tissue

Co-expressed genes (300):
SMKR1, YWHAE, NEIL2, MBLAC2, YIF1B, ABCD1, SLC25A10, GSC, LHX2, ALOX15, MAGEA3, MESP2, LRFN1, MAGEA6, GAMT, ODAD3, CSAG3, PODXL2, FARSA, ETV2, LRFN2, CBX8, CSAG1, ATIC, PRPS1,
RUVBL1, MAGEA2, ASPHD1, PDX1, CBX2, JPT1, F12, RPL22L1, MAGEF1, MMP15, NDUFB4, CCDC106, REPIN1, HPR, ZNF511, EEFSEC, PRDM12, E2F3, PIGW, HNRNPF, RP11-178C3.1, GSR, PAICS, PCCB, POLD2,
ZNF232, AIFM1, TLE6, HMBS, CTD-2008P7.6, SMIM45, WNT10B, MPP2, ELAVL1, SLC25A11, PIERCE1, GRK1, RTN4RL2, FAM174C, CHCHD10, GTF2E1, CYREN, NUDT19, C1QBP, PYCR1, YWHAG, PNPO, NIPSNAP1, NDUFB10, NALF2,
PRR7, STK32C, TMX2, DHFR, CMBL, MRPL12, PTGES3, FAM86JP, MRPS27, RP5-1028K7.3, CSAG4, P3H4, CCDC177, ECH1, LARS2, IGHV1OR15-6, GABRA5, EEF1A2, STXBP5L, TCP1, UFSP1, POLRMTP1, SFXN1, SHMT1, FRAT2,
EIF4G1, MAGEA12, RMI1, DLAT, TTLL12, FECH, RPA1, ASNSP1, MTCH2, AP1S1, ACY1, GTF2A1, DLL3, TAFA4, HNRNPL, STIP1, MLX, CLDND2, TMEM97, GALR2, ELL3, FZD9, EMC6, DDX28, RMDN3,
SEPTIN3, LMNB1, GALR3, ADCK2, RAB3A, HSPD1, ADGRL1, FADS2, SYCE2, AHSA1, SHBG, ARHGAP19, EID1, OXLD1, DLD, MRPL38, CPT1A, LYPD8, FOXRED2, MRPL37, CLUH, RDM1, C9orf43, TRUB1, RGS9BP,
ECHS1, ZNHIT2, PRKACB, LRRC58, MTFR1, IFNL3P1, ISOC2, ABCB6, SLC39A3, ZNF239, MCAT, RP11-146E13.5, ME1, MRPL58, C19orf73, CLPP, COPS3, EIF4A1, DUSP9, MPDU1, MDH2, CCT6A, IL17D, RP11-467L19.11, NLRP2,
C11orf98, ABCF3, SOX8, PNMA6A, ALDH1B1, GTF2H2, AOC2, EID2, THNSL1, CCDC117, XPO7, ZBTB45, RNF208, AP002414.1, DCUN1D5, OR8G3, MAGEA2B, APEH, NUDT16L2P, MRM3, HOXC13, ZNF287, RSPH14, PRMT6, PEX12,
PAK4, PDXP, FH, AIMP2, CCDC47, CBX3, UBE3C, JPT2, ATP4B, CDK5, XPOT, PPAT, TTYH2, AP000351.3, YARS2, PCYOX1L, NVL, COX5A, CACYBP, MRPL3, MLST8, PPFIA3, ATP5F1B, AFG3L2, MYO5BP2,
ANTKMT, TUBG1, R3HCC1, GPI, SEC61A1, ZIC2, RP11-296A16.1, TIMM8A, HSD17B1P1, CS, ZP3, CSPG5, NUDT8, RBM15B, COL26A1, RP11-496I2.5, EARS2, EPHX1, MARS2, GTF2H2B, FNDC10, TBCA, RP11-266L9.4, BLMH, ALDH18A1,
UQCRFS1, HNRNPUL2-BSCL2, HINT2, GPAM, TPI1P2, ATP5MF-PTCD1, MID1IP1, TIMELESS, SAPCD2, PRMT5, NSMCE3, BRME1, RAD23B, MRPL49, HSPE1, ZBTB42, MRPS16, HDAC2, CYB561, ABCC6P2, AIF1L, CENPU, DNAJA3, CCNE1, NOL11,
UTP18, PRDX2, ZNF887P, MB, RASSF3, TRMT10C, AC018755.16, TLCD1, RP11-564D11.3, SENP3, TSSK1A, CAPRIN1, MRPL45, TRPM2, FBXW9, CNOT7, ST20-MTHFS, LYSMD2, MRPL4, SCML2, NCBP2AS2, AADAT, THEM6, RFC3, CCT3
